Organism: Homo sapiens
Source: miEAA, GO Annotations indirect mature

microRNAs (78):
hsa-miR-6132, hsa-miR-608, hsa-miR-6721-5p, hsa-miR-137-3p, hsa-miR-6766-5p, hsa-miR-4524b-3p, hsa-miR-7847-3p, hsa-miR-486-3p, hsa-miR-1279, hsa-miR-6722-3p, hsa-miR-185-5p, hsa-miR-204-5p, hsa-miR-6752-5p, hsa-miR-6851-5p, hsa-miR-7110-5p, hsa-miR-4736, hsa-miR-3689d, hsa-miR-6754-5p, hsa-miR-4441, hsa-miR-6798-5p, hsa-miR-4651, hsa-miR-1197, hsa-miR-423-3p, hsa-miR-4531, hsa-miR-500b-5p,
hsa-miR-4516, hsa-miR-4756-5p, hsa-miR-552-3p, hsa-miR-5739, hsa-miR-2861, hsa-miR-192-5p, hsa-miR-4487, hsa-miR-3672, hsa-miR-8080, hsa-miR-654-5p, hsa-miR-4739, hsa-miR-877-3p, hsa-miR-4668-3p, hsa-miR-8071, hsa-miR-3188, hsa-miR-6756-5p, hsa-miR-6732-5p, hsa-miR-623, hsa-miR-4524a-3p, hsa-miR-1178-3p, hsa-miR-4644, hsa-miR-6805-3p, hsa-miR-3148, hsa-miR-5088-3p, hsa-miR-6836-5p,
hsa-miR-10a-5p, hsa-miR-4730, hsa-miR-4270, hsa-miR-6880-5p, hsa-miR-3165, hsa-miR-3665, hsa-miR-4434, hsa-miR-1321, hsa-miR-6842-5p, hsa-miR-5006-3p, hsa-miR-211-5p, hsa-miR-5703, hsa-miR-541-3p, hsa-miR-5691, hsa-miR-6864-3p, hsa-miR-362-5p, hsa-miR-4306, hsa-miR-513a-5p, hsa-miR-744-5p, hsa-miR-642b-5p, hsa-miR-1909-3p, hsa-miR-548c-3p, hsa-miR-25-5p, hsa-miR-4755-5p, hsa-miR-20a-5p,
hsa-miR-6124, hsa-miR-335-5p, hsa-miR-500a-5p

microRNA set: acetylcholine receptor inhibitor activity (GO:0030550)
